transcriptional start site selection at RNA polymerase II promoter
Dictyostelium discoideum, Gene Ontology annotations

Any process involved in the selection of the specific location within the template strand of an RNA polymerase II promoter for hybridization of the cognate ribonucleotides and formation of first phosphodiester bond within the nascent transcript.

Identifier: GO:0001174
Parent terms: is a DNA-templated transcriptional start site selection; part of transcription initiation at RNA polymerase II promoter
Aspect: biological process
Evidence codes: IBA biological aspect of ancestor; ISS sequence or structural similarity

Genes annotated directly (1):
- gtf2b (transcription initiation factor IIB): involved in, ISS; IBA
